Organism: Danio rerio
Source: Alliance of Genome Resources curated wild-type expression
Aspect: zebrafish anatomy

Genes expressed here (211):
- fgf8a (fibroblast growth factor 8a): (Segmentation:5-9 somites, RNA in situ) PMID:19164561; (Segmentation:5-9 somites, RNA in situ) PMID:19481538; 2 more
- rab32a: (Segmentation:1-4 somites, RNA in situ); (Segmentation:10-13 somites, RNA in situ); 1 more
- cfap53: (Segmentation:14-19 somites, RNA in situ) PMID:25504577
- lnx2b (ligand of numb-protein X 2b): (Segmentation:5-9 somites, RNA in situ) PMID:19668196
- tubb4ba: (Segmentation:1-4 somites, RNA in situ); (Segmentation:5-9 somites, RNA in situ); 1 more
- ier2a: (Segmentation:5-9 somites, RNA in situ) PMID:19164561
- atp1a2a: (Segmentation:10-13 somites, RNA in situ) PMID:17442698
- ift52: (Segmentation:5-9 somites, RNA in situ); (Segmentation:10-13 somites, RNA in situ); 1 more
- tube1: (Segmentation:1-4 somites, RNA in situ); (Segmentation:5-9 somites, RNA in situ); 1 more
- gjc4a.1: (Segmentation:10-13 somites, RNA in situ) PMID:19799895
- ccdc32: (Segmentation:14-19 somites, RNA in situ) PMID:32307552; (Segmentation:5-9 somites, RNA in situ) PMID:32307552
- im:7160065: (Segmentation:1-4 somites, RNA in situ); (Segmentation:10-13 somites, RNA in situ); 1 more
- mcamb: (Segmentation:10-13 somites, RNA in situ) PMID:28589943; (Segmentation:5-9 somites, RNA in situ) PMID:28589943; 1 more
- sost: (Segmentation:10-13 somites, RNA in situ) PMID:22575304
- pacrg: (Segmentation:1-4 somites, RNA in situ); (Segmentation:10-13 somites, RNA in situ); 4 more
- fbrs (fibrosin): (Segmentation:10-13 somites, RNA in situ) PMID:28626003; (Segmentation:5-9 somites, RNA in situ) PMID:28626003
- morn3: (Segmentation:5-9 somites, RNA in situ); (Segmentation:10-13 somites, RNA in situ); 1 more
- wtip: (Segmentation:10-13 somites, immunohistochemistry) PMID:23213452
- lsr (lipolysis stimulated lipoprotein receptor): (Segmentation:10-13 somites, RNA in situ); (Segmentation:5-9 somites, RNA in situ); 1 more
- slc43a1a: (Segmentation:14-19 somites, RNA in situ); (Segmentation:10-13 somites, RNA in situ); 2 more
- rrm1: (Segmentation:10-13 somites, RNA in situ); (Segmentation:1-4 somites, RNA in situ); 1 more
- gpr22a: (Segmentation:1-4 somites, RNA in situ) PMID:25335082; (Segmentation:5-9 somites, RNA in situ) PMID:25335082
- cobl (cordon-bleu WH2 repeat protein): (Segmentation:5-9 somites, RNA in situ) PMID:21129373
- etv5b: (Segmentation:1-4 somites, RNA in situ) PMID:31223282
- tekt1: (Segmentation:1-4 somites, RNA in situ); (Segmentation:10-13 somites, RNA in situ); 1 more
- daw1: (Segmentation:10-13 somites, RNA in situ); (Segmentation:1-4 somites, RNA in situ); 2 more
- clstn1: (Segmentation:10-13 somites, RNA in situ); (Segmentation:1-4 somites, RNA in situ); 1 more
- mbd3b: (Segmentation:1-4 somites, RNA in situ); (Segmentation:5-9 somites, RNA in situ); 1 more
- zmynd10: (Segmentation:5-9 somites, RNA in situ); (Segmentation:10-13 somites, RNA in situ); 1 more
- cyb5d1: (Segmentation:14-19 somites, RNA in situ) PMID:33875586; (Segmentation:5-9 somites, RNA in situ); 2 more
- si:ch211-152c2.3: (Segmentation:1-4 somites, RNA in situ); (Segmentation:10-13 somites, RNA in situ); 1 more
- rxrgb: (Segmentation:5-9 somites, RNA in situ); (Segmentation:1-4 somites, RNA in situ); 1 more
- slc35d1a: (Segmentation:5-9 somites, RNA in situ); (Segmentation:1-4 somites, RNA in situ); 1 more
- nipblb: (Segmentation:10-13 somites, RNA in situ) PMID:22039349
- dnaaf2: (Segmentation:5-9 somites, RNA in situ) PMID:29741156
- ccdc40: (Segmentation:5-9 somites, RNA in situ); (Segmentation:10-13 somites, RNA in situ); 1 more
- cfap298: (Segmentation:5-9 somites, expression assay) PMID:26904945; (Segmentation:1-4 somites, RNA in situ) PMID:26904945
- dnaaf5 (dynein axonemal assembly factor 5): (Segmentation:5-9 somites, RNA in situ) PMID:42029186
- llgl2: (Segmentation:10-13 somites, RNA in situ); (Segmentation:14-19 somites, RNA in situ); 4 more
- zfp36l1a: (Segmentation:1-4 somites, RNA in situ); (Segmentation:10-13 somites, RNA in situ); 1 more
- ankrd45 (ankyrin repeat domain 45): (Segmentation:5-9 somites, RNA in situ); (Segmentation:10-13 somites, RNA in situ); 2 more
- junbb: (Segmentation:10-13 somites, RNA in situ); (Segmentation:14-19 somites, RNA in situ); 2 more
- ephb4b: (Segmentation:5-9 somites, RNA in situ) PMID:27287807
- mns1: (Segmentation:5-9 somites, RNA in situ); (Segmentation:1-4 somites, RNA in situ); 1 more
- dnaaf19: (Segmentation:5-9 somites, RNA in situ) PMID:22581229
- cep20: (Segmentation:5-9 somites, immunohistochemistry) PMID:30475641
- dld: (Segmentation:10-13 somites, RNA in situ) PMID:20876649
- yap1: (Segmentation:5-9 somites, RNA in situ) PMID:31513014
- pih1d1: (Segmentation:5-9 somites, RNA in situ) PMID:29741156
- rdh10b: (Segmentation:10-13 somites, RNA in situ); (Segmentation:1-4 somites, RNA in situ); 1 more
- pkd1l1: (Segmentation:5-9 somites, RNA in situ) PMID:28271061
- efhc1: (Segmentation:10-13 somites, RNA in situ); (Segmentation:5-9 somites, RNA in situ); 1 more
- rsph1: (Segmentation:1-4 somites, RNA in situ); (Segmentation:5-9 somites, RNA in situ); 1 more
- agtpbp1: (Segmentation:10-13 somites, RNA in situ) PMID:24743595
- odad3 (outer dynein arm docking complex subunit 3): (Segmentation:10-13 somites, RNA in situ) PMID:25192045; (Segmentation:5-9 somites, RNA in situ) PMID:24067530; 1 more
- bcam: (Segmentation:10-13 somites, RNA in situ); (Segmentation:5-9 somites, RNA in situ); 1 more
- odad2: (Segmentation:1-4 somites, RNA in situ); (Segmentation:10-13 somites, RNA in situ); 1 more
- cib1: (Segmentation:1-4 somites, RNA in situ); (Segmentation:10-13 somites, RNA in situ); 1 more
- septin6: (Segmentation:1-4 somites, RNA in situ) PMID:24469395
- pkd2: (Segmentation:26+ somites, RNA in situ) PMID:16216239; (Segmentation:14-19 somites, RNA in situ) PMID:16216239; 9 more
- slc25a24: (Segmentation:10-13 somites, RNA in situ); (Segmentation:5-9 somites, RNA in situ); 1 more
- dnah5: (Segmentation:5-9 somites, RNA in situ) PMID:29741156
- lft1: (Segmentation:1-4 somites, RNA in situ) PMID:10375514; (Segmentation:5-9 somites, RNA in situ) PMID:10375514; 1 more
- nudt9: (Segmentation:10-13 somites, RNA in situ); (Segmentation:5-9 somites, RNA in situ); 1 more
- cygb2: (Segmentation:10-13 somites, RNA in situ) PMID:38097556; (Segmentation:10-13 somites, immunohistochemistry) PMID:38097556
- dre-mir-129-2: (Segmentation:1-4 somites, RNA in situ) PMID:22684256
- nipbla: (Segmentation:10-13 somites, RNA in situ) PMID:22039349
- sox32: (Segmentation:5-9 somites, RNA in situ) PMID:21726513; (Segmentation:5-9 somites, RNA in situ); 2 more
- sypl2b: (Segmentation:10-13 somites, RNA in situ); (Segmentation:1-4 somites, RNA in situ); 1 more
- cep41: (Segmentation:5-9 somites, RNA in situ) PMID:22246503
- foxj1a: (Segmentation:10-13 somites, RNA in situ) PMID:20937855; (Segmentation:1-4 somites, RNA in situ) PMID:18956329; 1 more
- pcsk5b: (Segmentation:14-19 somites, RNA in situ) PMID:20882679
- agbl4: (Segmentation:10-13 somites, RNA in situ) PMID:24743595
- ttc21b: (Segmentation:10-13 somites, RNA in situ); (Segmentation:5-9 somites, RNA in situ); 1 more
- capsla: (Segmentation:10-13 somites, RNA in situ); (Segmentation:1-4 somites, RNA in situ); 1 more
- tbxta: (Pharyngula:Prim-5, immunohistochemistry) PMID:15716348; (Segmentation:5-9 somites, RNA in situ) PMID:17654709; 7 more
- nkd1: (Segmentation:5-9 somites, RNA in situ) PMID:20858476
- pak2a: (Segmentation:5-9 somites, RNA in situ); (Segmentation:1-4 somites, RNA in situ); 1 more
- ryr3: (Segmentation:5-9 somites, RNA in situ) PMID:18713863
- fat1a: (Segmentation:10-13 somites, RNA in situ) PMID:15749076
- abcc6a: (Segmentation:5-9 somites, RNA in situ) PMID:20596085; (Segmentation:5-9 somites, RNA in situ) PMID:33383974
- drc1: (Segmentation:5-9 somites, RNA in situ); (Segmentation:10-13 somites, RNA in situ); 1 more
- selenon: (Segmentation:5-9 somites, RNA in situ) PMID:18713863
- fthl27 (ferritin, heavy polypeptide-like 27): (Segmentation:5-9 somites, RNA in situ); (Segmentation:1-4 somites, RNA in situ); 2 more
- mcf2la: (Segmentation:14-19 somites, RNA in situ) PMID:23159952
- ift70: (Segmentation:5-9 somites, RNA in situ) PMID:17761526
- cdon: (Segmentation:10-13 somites, RNA in situ); (Segmentation:1-4 somites, RNA in situ); 2 more
- rbp7a: (Segmentation:5-9 somites, RNA in situ) PMID:26121141; (Segmentation:5-9 somites, RNA in situ) PMID:20398800
- rfx2 (regulatory factor X, 2 (influences HLA class II expression)): (Segmentation:1-4 somites, RNA in situ) PMID:22233545
- marveld1 (MARVEL domain containing 1): (Segmentation:14-19 somites, RNA in situ)
- map1lc3a: (Segmentation:1-4 somites, RNA in situ); (Segmentation:10-13 somites, RNA in situ); 1 more
- dand5: (Segmentation:1-4 somites, RNA in situ) PMID:26327644; (Segmentation:5-9 somites, RNA in situ) PMID:34903892; 41 more
- dnah9: (Segmentation:5-9 somites, RNA in situ) PMID:15889082; (Segmentation:5-9 somites, RNA in situ) PMID:15716348; 3 more
- dnah6: (Segmentation:5-9 somites, RNA in situ) PMID:29741156
- tekt2: (Segmentation:1-4 somites, RNA in situ); (Segmentation:5-9 somites, RNA in situ); 1 more
- gjc4b: (Segmentation:10-13 somites, immunohistochemistry) PMID:19799895; (Segmentation:10-13 somites, RNA in situ) PMID:19799895
- dnah2: (Segmentation:5-9 somites, RNA in situ) PMID:29741156
- mustn1b: (Segmentation:5-9 somites, RNA in situ) PMID:27565701
- fzd10: (Segmentation:10-13 somites, RNA in situ) PMID:22190638
- fbrsl1: (Segmentation:10-13 somites, RNA in situ) PMID:28626003; (Segmentation:5-9 somites, RNA in situ) PMID:28626003
- rer1 (retention in endoplasmic reticulum sorting receptor 1): (Segmentation:5-9 somites, RNA in situ) PMID:23479743
- sh3bp4a: (Segmentation:14-19 somites, RNA in situ); (Segmentation:10-13 somites, RNA in situ); 2 more
- atp6ap1b: (Segmentation:1-4 somites, RNA in situ) PMID:26254189
- selenow1: (Segmentation:5-9 somites, RNA in situ); (Segmentation:10-13 somites, RNA in situ); 1 more
- cav1: (Segmentation:14-19 somites, RNA in situ); (Segmentation:10-13 somites, RNA in situ); 3 more
- enc3: (Segmentation:5-9 somites, RNA in situ) PMID:23201577
- hspb7: (Segmentation:1-4 somites, RNA in situ) PMID:24140541
- notch1a (notch receptor 1a): (Segmentation:5-9 somites, RNA in situ) PMID:16701985
- eif4ebp3l: (Segmentation:10-13 somites, RNA in situ); (Segmentation:1-4 somites, RNA in situ); 1 more
- si:ch73-234b20.5: (Segmentation:5-9 somites, RNA in situ); (Segmentation:1-4 somites, RNA in situ); 1 more
- rgs3a: (Segmentation:10-13 somites, RNA in situ) PMID:20628572
- tjp1a (tight junction protein 1a): (Segmentation:5-9 somites, immunohistochemistry) PMID:30139971
- apela: (Segmentation:5-9 somites, RNA in situ) PMID:31223282
- mustn1a: (Segmentation:5-9 somites, RNA in situ) PMID:27565701
- agbl5: (Segmentation:5-9 somites, RNA in situ); (Segmentation:1-4 somites, RNA in situ); 2 more
- sult6b1: (Segmentation:14-19 somites, RNA in situ)
- tead3a: (Segmentation:5-9 somites, RNA in situ) PMID:31513014
- gdf3: (Segmentation:1-4 somites, RNA in situ) PMID:29140250; (Segmentation:1-4 somites, RNA in situ) PMID:29140251
- sb:eu2419: (Segmentation:14-19 somites, RNA in situ)
- abcc4: (Segmentation:5-9 somites, RNA in situ) PMID:25173977
- dnaaf4: (Segmentation:10-13 somites, RNA in situ); (Segmentation:1-4 somites, RNA in situ); 1 more
- rassf7b: (Segmentation:10-13 somites, RNA in situ); (Segmentation:1-4 somites, RNA in situ); 1 more
- odad1: (Segmentation:1-4 somites, RNA in situ); (Segmentation:5-9 somites, RNA in situ); 1 more
- lin28ab: (Segmentation:14-19 somites, RNA in situ)
- cfap161: (Segmentation:5-9 somites, RNA in situ); (Segmentation:1-4 somites, RNA in situ); 1 more
- wnt11f2: (Segmentation:5-9 somites, RNA in situ); (Segmentation:1-4 somites, RNA in situ) PMID:26327644; 2 more
- pxna: (Segmentation:14-19 somites, RNA in situ) PMID:27806088; (Segmentation:10-13 somites, RNA in situ) PMID:27806088
- mak: (Segmentation:5-9 somites, RNA in situ); (Segmentation:1-4 somites, RNA in situ); 1 more
- marcksl1a: (Segmentation:14-19 somites, RNA in situ)
- smpx: (Segmentation:1-4 somites, RNA in situ) PMID:32197943
- eml2: (Segmentation:10-13 somites, RNA in situ); (Segmentation:1-4 somites, RNA in situ); 1 more
- glcci1a: (Segmentation:1-4 somites, RNA in situ); (Segmentation:10-13 somites, RNA in situ); 1 more
- nmnat1: (Segmentation:5-9 somites, RNA in situ); (Segmentation:10-13 somites, RNA in situ); 1 more
- sb:cb1091: (Segmentation:5-9 somites, RNA in situ); (Segmentation:10-13 somites, RNA in situ); 1 more
- si:dkey-239d21.1: (Segmentation:10-13 somites, RNA in situ); (Segmentation:1-4 somites, RNA in situ); 1 more
- dnai4 (dynein axonemal intermediate chain 4): (Segmentation:10-13 somites, RNA in situ); (Segmentation:5-9 somites, RNA in situ); 1 more
- tjp3: (Segmentation:5-9 somites, RNA in situ) PMID:17632043
- ofd1: (Segmentation:5-9 somites, RNA in situ) PMID:18971206
- aldh18a1: (Segmentation:14-19 somites, RNA in situ); (Segmentation:20-25 somites, RNA in situ)
- dnase1l1: (Segmentation:5-9 somites, RNA in situ); (Segmentation:10-13 somites, RNA in situ); 1 more
- dnaaf11: (Segmentation:1-4 somites, RNA in situ) PMID:19395640; (Segmentation:1-4 somites, RNA in situ) PMID:18539122; 1 more
- e2f5: (Segmentation:5-9 somites, RNA in situ); (Segmentation:1-4 somites, RNA in situ); 1 more
- dnajb13: (Segmentation:1-4 somites, RNA in situ); (Segmentation:10-13 somites, RNA in situ); 1 more
- ribc2: (Segmentation:1-4 somites, RNA in situ); (Segmentation:5-9 somites, RNA in situ); 1 more
- nos2b: (Segmentation:10-13 somites, immunohistochemistry) PMID:38097556; (Segmentation:10-13 somites, RNA in situ) PMID:38097556
- cxcr4a: (Segmentation:5-9 somites, RNA in situ) PMID:18039968; (Segmentation:5-9 somites, RNA in situ); 3 more
- lrrc23: (Segmentation:10-13 somites, RNA in situ) PMID:29475374; (Segmentation:10-13 somites, RNA in situ); 2 more
- cldn5a: (Segmentation:5-9 somites, RNA in situ) PMID:28771527
- ak8 (adenylate kinase 8): (Segmentation:10-13 somites, RNA in situ); (Segmentation:1-4 somites, RNA in situ); 2 more
- mapk15: (Segmentation:10-13 somites, RNA in situ); (Segmentation:1-4 somites, RNA in situ); 1 more
- her12: (Segmentation:1-4 somites, RNA in situ); (Segmentation:10-13 somites, RNA in situ); 1 more
- slc25a27 (solute carrier family 25 member 27): (Segmentation:14-19 somites, RNA in situ); (Segmentation:5-9 somites, RNA in situ); 2 more
- dnah7: (Segmentation:10-13 somites, RNA in situ) PMID:24930722
- smarcd3b: (Segmentation:14-19 somites, RNA in situ) PMID:17210915; (Segmentation:5-9 somites, RNA in situ) PMID:17210915
- etv5a: (Segmentation:1-4 somites, RNA in situ); (Segmentation:10-13 somites, RNA in situ); 1 more
- dhrs13a.1: (Segmentation:5-9 somites, RNA in situ); (Segmentation:1-4 somites, RNA in situ); 1 more
- ciroz: (Segmentation:1-4 somites, RNA in situ) PMID:39753129
- sox17: (Segmentation:10-13 somites, RNA in situ) PMID:17692308; (Segmentation:5-9 somites, RNA in situ) PMID:21726513; 1 more
- cftr (CF transmembrane conductance regulator): (Segmentation:10-13 somites, RNA in situ) PMID:26432887; (Segmentation:10-13 somites, RNA in situ) PMID:23487313; 1 more
- spaw: (Segmentation:10-13 somites, RNA in situ) PMID:21937597; (Segmentation:14-19 somites, RNA in situ) PMID:17654709; 5 more
- stm: (Segmentation:1-4 somites, RNA in situ); (Segmentation:14-19 somites, RNA in situ); 2 more
- rock2b: (Segmentation:1-4 somites, RNA in situ); (Segmentation:1-4 somites, RNA in situ) PMID:21098560; 2 more
- slc8a4a: (Segmentation:10-13 somites, RNA in situ) PMID:17442698
- gpx1a: (Segmentation:1-4 somites, RNA in situ); (Segmentation:5-9 somites, RNA in situ); 1 more
- mlf1: (Segmentation:1-4 somites, RNA in situ); (Segmentation:5-9 somites, RNA in situ); 1 more
- wdr18: (Segmentation:5-9 somites, RNA in situ) PMID:21876750
- spag6: (Segmentation:1-4 somites, RNA in situ); (Segmentation:10-13 somites, RNA in situ); 1 more
- fgf4 (fibroblast growth factor 4): (Segmentation:5-9 somites, RNA in situ) PMID:19481538; (Segmentation:5-9 somites, RNA in situ) PMID:28589943; 2 more
- quob: (Segmentation:1-4 somites, RNA in situ); (Segmentation:10-13 somites, RNA in situ); 1 more
- memo1: (Segmentation:10-13 somites, RNA in situ); (Segmentation:1-4 somites, RNA in situ); 1 more
- cfap20: (Segmentation:10-13 somites, RNA in situ); (Segmentation:5-9 somites, RNA in situ); 1 more
- si:dkey-40c11.2: (Segmentation:14-19 somites, RNA in situ); (Segmentation:5-9 somites, RNA in situ); 2 more
- mmp21: (Segmentation:5-9 somites, RNA in situ) PMID:26437028
- lgr4: (Segmentation:5-9 somites, RNA in situ) PMID:21570488
- znf703: (Segmentation:1-4 somites, RNA in situ) PMID:26327644
- ahi1: (Segmentation:5-9 somites, RNA in situ) PMID:21959375
- capslb: (Segmentation:1-4 somites, RNA in situ); (Segmentation:5-9 somites, RNA in situ); 1 more
- dnaaf6: (Segmentation:5-9 somites, RNA in situ) PMID:29741156
- hs3st1l2: (Segmentation:5-9 somites, RNA in situ) PMID:23946439
- ext1a (exostosin glycosyltransferase 1a): (Segmentation:14-19 somites, RNA in situ) PMID:15614771
- tdp2b: (Segmentation:5-9 somites, RNA in situ) PMID:18039968
- bmp4: (Segmentation:10-13 somites, RNA in situ) PMID:17395172
- si:dkey-233k19.3: (Segmentation:5-9 somites, RNA in situ) PMID:29741156
- tagln3b: (Segmentation:10-13 somites, RNA in situ); (Segmentation:1-4 somites, RNA in situ); 1 more
- lgr6: (Segmentation:5-9 somites, RNA in situ) PMID:21570488
- arl13b: (Segmentation:10-13 somites, immunohistochemistry) PMID:19906870; (Segmentation:5-9 somites, RNA in situ) PMID:19906870
- rasl11b: (Segmentation:5-9 somites, RNA in situ); (Segmentation:20-25 somites, RNA in situ); 1 more
- zgc:91850: (Segmentation:1-4 somites, RNA in situ); (Segmentation:10-13 somites, RNA in situ); 1 more
- relt: (Segmentation:5-9 somites, RNA in situ); (Segmentation:10-13 somites, RNA in situ); 1 more
- sb:cb122: (Segmentation:5-9 somites, RNA in situ); (Segmentation:10-13 somites, RNA in situ); 1 more
- ca9: (Segmentation:5-9 somites, RNA in situ); (Segmentation:1-4 somites, RNA in situ); 1 more
- kcnt1b: (Segmentation:5-9 somites, RNA in situ) PMID:33728688
- txnipa: (Segmentation:1-4 somites, RNA in situ); (Segmentation:10-13 somites, RNA in situ); 1 more
- pih1d2: (Segmentation:5-9 somites, RNA in situ) PMID:29741156
- wwtr1: (Segmentation:5-9 somites, RNA in situ) PMID:31513014
- b3gnt7 (UDP-GlcNAc:betaGal beta-1,3-N-acetylglucosaminyltransferase 7): (Segmentation:14-19 somites, RNA in situ)
- tppp3: (Segmentation:1-4 somites, RNA in situ); (Segmentation:10-13 somites, RNA in situ); 1 more
- pcyox1: (Segmentation:10-13 somites, RNA in situ); (Segmentation:1-4 somites, RNA in situ); 1 more
- sb:cb663: (Segmentation:5-9 somites, RNA in situ); (Segmentation:14-19 somites, RNA in situ); 2 more
- fbxo16: (Segmentation:10-13 somites, RNA in situ); (Segmentation:1-4 somites, RNA in situ); 1 more
- rab35b: (Segmentation:5-9 somites, expression assay) PMID:31432619
- nme5: (Segmentation:1-4 somites, RNA in situ); (Segmentation:5-9 somites, RNA in situ); 1 more
- dnaaf9: (Segmentation:5-9 somites, RNA in situ) PMID:42029186
- esrra: (Segmentation:1-4 somites, RNA in situ); (Segmentation:5-9 somites, RNA in situ); 1 more
- cep290 (centrosomal protein 290): (Segmentation:10-13 somites, immunohistochemistry) PMID:34155518
- tacc2: (Segmentation:5-9 somites, RNA in situ); (Segmentation:1-4 somites, RNA in situ); 1 more
- bmp2b: (Segmentation:10-13 somites, RNA in situ); (Segmentation:5-9 somites, RNA in situ); 1 more
- cdc14aa: (Segmentation:10-13 somites, RNA in situ); (Segmentation:1-4 somites, RNA in situ); 1 more
- ift56: (Segmentation:1-4 somites, RNA in situ); (Segmentation:5-9 somites, RNA in situ); 1 more
- gmnn: (Segmentation:1-4 somites, RNA in situ) PMID:21539812
- dmrt2a: (Segmentation:1-4 somites, RNA in situ) PMID:21203428; (Segmentation:5-9 somites, RNA in situ) PMID:21203428

Structure: Kupffer's vesicle
Small but distinctive epithelial sac containing fluid, located midventrally posterior to the yolk cell or its extension, and transiently present during most of the segmentation period. Kupffer's vesicle has been compared to the mouse embryonic node.
Identifier: ZFA:0000001
Synonyms: ciliated organ of asymmetry
Parent terms: is a anatomical entity; is a embryonic structure; part of tail bud
